Organism: Homo sapiens
Source: miEAA, miRTarBase mature

microRNAs (1):
- hsa-miR-141-3p

microRNA set: UBAP1
